E2F8 (E2F transcription factor 8)
Homo sapiens, ChEA3 tissue library, osteoblast

Content: genes co-expressed with the factor in samples of this tissue

Co-expressed genes (300):
SHCBP1, NCAPG2, CCDC15, POLQ, BRCA1, STIL, EXO1, ATAD2, KNTC1, SMC2, FANCA, CEP128, NCAPG, TCF19, PLK4, RBL1, MCM4, C4orf46, FBXO5, KIF11, SASS6, EZH2, KIFC1, ERCC6L, TOPBP1,
ESPL1, KNL1, FIGNL1, MKI67, KIF20B, DNMT1, SUPT16H, ANLN, CENPO, CIP2A, DTL, KIF14, BLM, RAD54L, TICRR, SSRP1, PRC1, USP1, CEP55, MCM10, DDIAS, GTSE1, CPAP, LMNB1, RP11-381E24.1,
SMC3, NSD2, CIT, IQGAP3, TFDP1, KIF4A, RRM1, LMNB2, TACC3, NEMP1, CCNF, CCNE2, ZNF730, WDHD1, BRIP1, KIF24, CDCA8, ATAD5, INCENP, BUB1B, SPAG5, NCAPD3, POLD3, UHRF1, HJURP,
POLA1, KIF23, ASPM, TMPO, NDC1, MCM8, POLE, NUP205, C18orf54, MELK, BRCA2, CBX5, CTD-2116N17.1, TIMELESS, DONSON, FANCD2, SGO2, DCLRE1B, TAF5, SAPCD2, CENPF, SMC4, NEURL1B, KREMEN2, ZNF887P,
CCNA2, FANCI, EME1, PARP1, TUBB, RFWD3, CENPE, TOP2A, ZGRF1, WDR76, GPRIN1, ZNF367, FBXO43, PKMYT1, NUSAP1, CDC7, PAQR4, KDM4D, BUD13, AC004381.6, MCM6, REEP4, SRSF1, DNA2, MTFR2,
RAD18, CLN6, HNRNPD, TPX2, CKAP5, ARHGAP19, ORC1, NCAPH, SMPD4, KIF15, PRPS2, CDCA2, NUP188, BARD1, RUMY4, CDKN2C, CKAP2L, MSH6, NUP153, SKA3, SLBP, CHEK1, FOXM1, CNOT9, KHDRBS1,
C21orf58, UBR7, ZWILCH, SKA1, KIF18B, KIF2C, SF3B2, CABLES2, DEPDC1B, CEP152, CDK1, HNRNPUL1, NUP62, WDR62, RRM2, GSTCD, MBOAT1, NEIL3, TRA2B, CDC25A, BUB1, CDCA5, CSE1L, SPIN4, HNRNPL,
CKAP2, TUBA1C, E2F1, KPNB1, DBF4, MCM3, ZWINT, FAM111B, RACGAP1, RNPS1, SRSF2, RTTN, MDC1, RECQL4, DDX12P, MIS18BP1, WDR5, KIF20A, LIG1, PAICS, NUP107, MASTL, TRIP13, MCMBP, SCML2,
CDK2, PRR11, RMI1, GLE1, FANCM, FANCB, HYLS1, NUP155, PAK1, PLK1, KPNA2, TUBGCP3, DEPDC1, RBMX, CDC45, ECT2, E2F2, MMS22L, DHX9, KIF22, TDP1, GEN1, CDCA7, ILF3, SAE1,
TPM3, DCK, CSTF2, BRME1, CFL1, DNAJC9, CCDC77, CS, ZW10, PRPF4, CHAF1B, PDSS1, ELAVL1, CEP72, MSH2, NOSTRIN, DCPS, DLGAP5, SPDL1, CCAR2, NRM, CDCA4, SENP1, PASK, SACK1D,
RBM14, EIF4H, HMGN2, RMI2, TTK, GINS1, AGPAT5, TUBA1B, TTF2, MIS18A, CCDC18, POLD1, CDC5L, KHSRP, MYO19, SAP130, RP11-22B23.1, NAP1L4, WBP11, APOBEC3B, RAD21, SMARCA4, SNRNP200, MYB, THOP1,
LIN9, PTBP1, MYBL2, TUBB4B, PPP2R5D, HELLS, RAD54B, TSN, POLA2, PFAS, TCOF1, MCM7, NUP214, SORD, EXOSC10, PRPF8, LBR, EXOSC9, SF3A1, RAD51, TYMS, PIMREG, SNRPA, RFC1, FANCG
